Joubert Syndrome 12
Rattus norvegicus, Rat Genome Database disease ontology annotations

Identifier: DOID:9000923
Synonyms: JBTS12
Parent terms: is a Joubert syndrome; is a acrocallosal syndrome
Evidence codes: ISO sequence orthology

Genes annotated directly (1):
- Kif7 (kinesin family member 7): ISO from ClinVar PMID:25741868
